Organism: Bos taurus
Source: Gene Ontology annotations
Aspect: molecular function
Evidence codes: IEA electronic annotation

Genes annotated directly (1):
- SIRT1 (sirtuin 1): enables, IEA

GO term: histone decrotonylase activity, NAD-dependent
Catalysis of the reaction: H2O + N6-(2E)-butenoyl-L-lysyl-[histone] + NAD+ = 2''-O-(2E)-but-2-enoyl-ADP-D-ribose + L-lysyl-[histone] + nicotinamide.
Identifier: GO:0160012
Synonyms: NAD-dependent histone decrotonylase activity
Parent terms: is a histone decrotonylase activity; is a NAD-dependent protein decrotonylase activity
